Organism: Bos taurus
Source: Gene Ontology annotations
Aspect: biological process
Evidence codes: ISS sequence or structural similarity

Genes annotated directly (1):
- BCL6 (BCL6 transcription repressor): involved in, ISS PMID:10490661

GO term: negative regulation of isotype switching to IgE isotypes
Any process that stops, prevents, or reduces the frequency, rate or extent of isotype switching to IgE isotypes.
Identifier: GO:0048294
Synonyms: down regulation of isotype switching to IgE isotypes; down-regulation of isotype switching to IgE isotypes; downregulation of isotype switching to IgE isotypes; negative regulation of class switch recombination to IgE isotypes; negative regulation of class switching to IgE isotypes; negative regulation of isotype switch recombination to IgE isotypes
Parent terms: is a negative regulation of isotype switching; is a regulation of isotype switching to IgE isotypes
Regulates: negatively regulates isotype switching to IgE isotypes
